Organism: Homo sapiens
Source: ChEA3 tissue library, muscle
Content: genes co-expressed with the factor in samples of this tissue

Co-expressed genes (300):
ZNF675, ZNF506, NANOG, ZNF665, ZNF674, ZNF347, MRPS17P1, ZNF101, TSPAN10, LRRC57, ZNF382, LRRC74B, UGT1A1, ZNF714, ZNF440, ZNF483, DISP2, ZNF431, LY9, ZNF713, RP5-1000K24.2, MORN3, NPFFR1, GPALPP1, NWD1,
LINC02898, C2orf81, ZNF891, CYP4F8, ZNF429, ZBTB8B, SPIRE2, ZNF557, RP11-586D19.1, TRAPPC2, PPP5D1P, PDE12, TSLIG3C, FAM227A, SANBR, AC073333.1, SEC14L6, RP11-47I22.4, CTCFL, CFAP221, ZNF26, CRX, ZNF8, TYW5, ZNF225,
RP5-1063M23.3, SGK3, NEK5, PLPP2, KIR3DX1, SHPRH, C2orf92, KRABD5, NLRP12, SPN, ZNF493, ZNF200, LCN15, CA5A, CFAP97D1, SCART1, SPIB, HAMP, SLC35E3, SCLY, ZNF426, HELB, ZNF549, ZNF765, RP11-111M22.2,
METTL8, ZNF562, FAM221A, MYCBPAP, ZNF626, MOGAT3, SFXN2, CRYBB2P1, ZNF829, RP11-526A4.1, SPP2, HTRA4, SACK1F, ZBTB8A, HYKK, CCR4, HINFP, RP11-307A17.2, PAAF1, ZNF70, DDX25, SLFN12L, PEX26, WHAMMP3, CATSPER2,
SLC28A2, AP005901.1, BCAS4, ZNF527, MPLKIP, ZNF726, NAPG, MCF2L2, CLEC2D, KIN, CAPS, MEIOC, KLRK1, ZKSCAN3, VWA5B1, SPATA6L, SSTR2, ZNF100, ANKS4B, ALPK1, CCDC30, SLC27A5, CFAP74, ZNF793, HSD17B2,
RBM28, GTF2IP7, EYS, AC156455.2, KIF6, DNAAF1, ZNF826P, AL136097.1, ZNF490, SHC4, TCAF2, STRC, ZNF37A, ZNF791, GPR82, USP8, SYCP1, ACBD7, CDKL5, RPS6KA5, ZNF234, CTC-281F24.3, POC1B, ITK, AC073065.3,
ALG9, CYP1A2, MTO1, C12orf76, AGO3, ZNF766, CTB-134H23.3, MAP3K13, SH2D3A, PUS7L, MCM9, ZFP14, RP11-124L9.2, NOPCHAP1, IZUMO1, HTN3, POU5F2, ZNF470, NIBAN3, OR7E94P, PTPN7, CCDC144CP, SLC4A8, LCLAT1, ZNF660,
RPAP2, IL12RB1, SMAD2, RAD51D, CCDC198, TCF23, EPPIN, ADGRF1, CCDC144BP, ALG11, PDE6A, GK5, ACKR2, CLN5, C2CD3, NOX5, CA5B, OLA1P3, MMS22L, SFT2D2, ZNF667, FRRS1L, FAAP24, ZNF621, ZNF283,
NME7, LYPD5, IKZF3, DRAXIN, RP11-402K9.1, TSEN2, ZDHHC15, GYG2P1, KCNG4, ZNF519, ZFP82, ZNF445, ACOXL, GALR1, MS4A10, TMEM192, HCAR1, ATP9B, ZC3H12D, DLEU1, CCDC150, OR7D2, RP11-153I24.5, PIGL, SAG,
EIF4E, CEP43, AP3B2, USP49, WDR17, C4BPB, KCNMB1, RP11-749H20.3, ZNF383, TMPRSS11BNL, ADH4, ARHGAP15, CYP27C1, GABPB2, RP11-9J18.1, ZNF141, CREG2, XRCC2, ZNF486, SLC4A5, ZNF585B, RP11-226E21.4, GSTO2, HERC2P8, KLRD1,
CNR2, HERC2P5, RILPL2, ZNF788P, EFHC1, ZNF780A, ZNF37BP, SLC35A3, METTL2B, VPS13B, PRDM5, FSIP2, SLC6A20, AP002962.1, CDC20B, ZNF85, ONECUT3, PDZD7, CCDC171, GFOD2, ATP6V0A2, MTRFR, SCIN, INTU, AFG2A,
RP11-386I23.1, ZNF716, RP11-484L7.2, ODF2L, EFCAB11, ZNF570, GLB1L3, SCAI, ZNF208, GOSR1, ZNF480, FRK, ATG10, CYP3A5, PDCD6IPP2, TMEM236, RP11-286N22.8, PCDHA4, ANKRD30B, AC008072.1, TEX9, TTC16, GLIPR1L2, PXYLP1, CFAP69

Transcription factor: ZNF430 (zinc finger protein 430)
